GO term: phosphoribosylaminoimidazolesuccinocarboxamide synthase activity
Species: Pseudomonas aeruginosa PAO1
Database: Gene Ontology annotations
Description: Catalysis of the reaction: 5-amino-1-(5-phospho-D-ribosyl)imidazole-4-carboxylate + L-aspartate + ATP = (2S)-2-[5-amino-1-(5-phospho-beta-D-ribosyl)imidazole-4-carboxamido]succinate + ADP + 2 H+ + phosphate.
Identifier: GO:0004639
Parent terms: is a acid-amino acid ligase activity
Aspect: molecular function
Evidence codes: IBA biological aspect of ancestor; IEA electronic annotation

Genes annotated directly (3):
- purC (phosphoribosylaminoimidazole-succinocarboxamide synthase): enables, IEA; IBA
- PA1944 (hypothetical protein): enables, IBA
- PA1345 (hypothetical protein): enables, IBA
